# Uveoretinal Coloboma

Organism: Homo sapiens
Source: DisGeNET, curated associations
Class: Congenital Abnormality

Associated genes (7):
- ACTB (actin beta): score 0.30; CTD; 1 papers
- ACTG1 (actin gamma 1): score 0.30; CTD; 1 papers
- ALDH7A1 (aldehyde dehydrogenase 7 family member A1): score 0.30; CTD; 1 papers
- LAMB1 (laminin subunit beta 1): score 0.30; CTD; 1 papers
- PAX6 (paired box 6): score 0.30; CTD; 0 papers
- SALL2 (spalt like transcription factor 2): score 0.30; CTD; 0 papers
- SLBP (stem-loop histone mRNA binding protein): score 0.30; CTD; 1 papers

UMLS: C4554007
